Organism: Homo sapiens
Source: Harmonizome dataset InterPro Predicted Protein Domain Annotations
Set type: protein domain
Association: protein-protein domain associations by sequence similarity to domain signatures
Measurement: association by computational motif search

Genes (7):
NAALAD2 NAALADL2 FOLH1B NAALADL1 TFRC TFR2 FOLH1

Set: Transferrin receptor-like, dimerisation domain
Link: https://www.ebi.ac.uk/interpro/entry/IPR007365
